# DYRK4 IDG kinase ARCHS4 coexpression

Organism: Homo sapiens
Source: Enrichr library ARCHS4 IDG Coexp
Set type: genes whose expression correlates most with the named gene across public RNA-seq samples
Resource: http://amp.pharm.mssm.edu/archs4

Genes (299):
RNASE11, PHPT1, RP5-860F19.8, GOLGA8O, TPD52L3, CPAP, AKAP3, TXNDC2, H1-7, OR11K1P, DRICH1, USP6, CRISP2, GTSF1L, CABYR, PCSK4, IQCF4P, AKNAD1, SPATA12, RP11-100G15.12, GOLGA8F, TCP11, LRRC37A6P, TSSK1B, GOLGA6L3P,
FUNDC2P2, SPATC1, ETNK2, C10orf120, RP11-526D8.7, AKAP4, NPIPB7, GARIN4, RP11-360D2.1, ODF1, MROH2B, OVOS2P, RGPD3, TRIM42, TBATA, ATP5MJ, RAD21L1, RP11-848G14.5, FSCB, GOLGA6D, HSFY1P1, CST13P, UBE2U, GARIN3, BPIFA3,
ADAM6, STPG3, SPATA31E1, RP11-294C11.11, OR7E156P, CTA-246H3.8, SPANXD, FAM238B, CCDC185, MEIOC, TFPI, GARIN1B, AC130709.1, GOLGA6A, RP11-404K5.2, SPANXN5, GOLGA8T, DNAJB8, PLCZ1, RP11-1379J22.7, RP11-91K8.4, AGAP13P, SPPL2C, GALNTL5, TBC1D3P2,
GOLGA6B, SPMAP2L, HSFY2, TM4SF18, SPATA31C1, RP11-457D20.2, DUSP21, CBY2, RP11-261C10.7, SH3GL3, RP11-244K5.6, SPATA31D1, LOXHD1, SPANXN2, BOD1L2, ACTRT2, NPIPB4, CIMAP1D, RP11-114H24.2, C10orf62, ADGRL4, AL121578.7, ENPP1, SRRM5, C20orf173,
C16orf82, RP11-578F21.4, TBC1D3G, CCDC196, LRRC37A3, UBQLN3, TEX44, RP11-249L12.1, CFAP144P1, LRRC74A, FAM90A1, RP11-527L4.9, SPACA4, RP11-483E23.2, GOLGA6L2, TNP2, TEKT5, PRNT, SUMO1P1, VN1R32P, SPEM2, RNASEH1P2, DIPK2B, TMCO5B, SPANXN4,
ZDHHC19, CTAGE1, SPZ1, SPATA31D4, PRCP, TMEM31, RP11-98J23.1, ACTL7B, SPATA32, GOLGA6L22, PRM2, CCDC54, TEX56P, EIF4BP8, RP13-254B10.1, FAM186A, SPATA31F2P, GARIN2, CTB-134H23.2, RP11-104H15.12, PRM3, TEX55, SOX30, RP11-384K6.6, ANTXRL,
TMCO5A, TBC1D3B, RP11-402G3.5, FAM153A, SEPTIN4, TBC1D3, RP11-266L9.3, SMCP, CXorf51B, TMCO2, MARCHF10, ACKR5, TSSK6, GOLGA2P6, RP11-403F21.4, RAP2B, PGK2, TBC1D26, RP11-727F15.14, CLK2P1, LRRC37A9P, CAPZA3, CEP152, SPATA31A3, TNP1,
NT5DC4, RP11-613H2.1, GTF2IP20, ISG20L2, OXCT2, GTF2IP12, FAM209A, GIGYF2, C2orf78, GOLGA6C, RNF148, GOLGA6L7, HSFY1, UBQLNL, GOLGA8G, POTED, HOMER2P1, FAM187B, TBC1D29P, NEFHP1, LRTM3, ACSBG2, COX8C, UBXN8, LELP1,
PRSS58, SPATA31A1, U51561.1, SSUH2, SOX7, LRRC37A11P, RNF151, TMEM191A, ZIM2, TSSK2, SPANXN1, ELOA2, LRRC37A17P, DGUOK, AC004987.9, SPATA31C2, RGS22, TEX38, DNAJC4, CALR3, C21orf140, OR11H7, SPATA31H1, MROH5, TBC1D3F,
PPP1R2C, RP11-486O13.5, NPIPB6, PHF7, RP11-726G1.1, CABS1, MTPAP, RP11-160C18.2, SMKR1, TMEM191C, KRT33A, FNDC8, ANKRD53, UBL4B, FAM153B, NUPR2, OR2H1, CCDC188, MS4A14, RP11-632K20.6, RP11-566K19.5, MS4A6E, GOLGA6L5P, TBC1D3P1, PRSS37,
HMGB4, C3orf22, GARIN6, TRMT5, GARIN5B, PRM1, ERICH2, LRRC37A12P, RP11-24M17.5, TBC1D3H, C16orf78, EVX2, TRIM17, SPATA31D3, TBC1D28, C11orf42, OTOG, SPATA31A5, F2RL2, TTLL8, CTD-2008P7.6, CCDC63, AXDND1, SPATA3, HOMER2P2,
GTF2IP5, TPPP2, OR7E101P, SPATA31D5P, CTNS, H1-9P, SPACA3, RNF133, GOLGA6L10, ANKRD30BP3, HSPA1L, FBXO39, ENAM, PRR30, TSKS, RP11-798K23.3, SPEM1, POLR1HASP, NSUN4, SPATA31F1, LMNTD2, ACTL7A, CYP11B1, C20orf141
